Organism: Homo sapiens
Source: GenCC gene-disease validity submissions

Genes (1):
- STIM1 (stromal interaction molecule 1): moderate (autosomal recessive, Ambry Genetics); definitive (autosomal recessive, ClinGen) PMID:19420366 PMID:20876309; strong (autosomal recessive, Labcorp Genetics (formerly Invitae)) PMID:19420366 PMID:20876309; supportive (autosomal recessive, Orphanet); 1 more

Disease: combined immunodeficiency due to STIM1 deficiency
Identifier: MONDO:0013008
